Organism: Rattus norvegicus
Source: Gene Ontology annotations
Aspect: biological process
Evidence codes: IBA biological aspect of ancestor; IDA direct assay; IEA electronic annotation; IMP mutant phenotype; ISO sequence orthology; ISS sequence or structural similarity

Genes annotated directly (10):
- Sh3gl3 (SH3 domain containing GRB2 like 3, endophilin A3): involved in, IMP PMID:15066995
- Dnajc6 (DnaJ heat shock protein family (Hsp40) member C6): acts upstream of or within, ISO
- Tnk2 (tyrosine kinase, non-receptor, 2): involved in, ISO
- Ccdc32 (coiled-coil domain containing 32): involved in, ISS; ISO
- Smap1 (small ArfGAP 1): acts upstream of or within, ISO
- Sh3gl2 (SH3 domain containing GRB2 like 2, endophilin A1): involved in, IMP PMID:15066995
- Aak1 (AP2 associated kinase 1): involved in, IDA PMID:11877461; IBA; ISO
- Ush1g (USH1 protein network component sans): involved in, IEA; ISO
- Snap91 (synaptosome associated protein 91): acts upstream of or within, ISO
- Bmp2k (BMP-2 inducible kinase): involved in, IBA

Shown not to apply (1):
- Prom2 (prominin 2): involved in, ISO

Further genes annotated to more specific terms (8):
- Dab2 (DAB adaptor protein 2)
- Dgkd (diacylglycerol kinase, delta)
- Dnm2 (dynamin 2)
- Neu3 (neuraminidase 3)
- Syt11 (synaptotagmin 11)
- Ubqln2 (ubiquilin 2)
- Unc119 (unc-119 lipid binding chaperone)
- Wasl (WASP like actin nucleation promoting factor)

GO term: regulation of clathrin-dependent endocytosis
Any process that modulates the frequency, rate or extent of clathrin-mediated endocytosis.
Identifier: GO:2000369
Synonyms: regulation of clathrin coated pit-dependent endocytosis; regulation of clathrin-mediated endocytosis
Parent terms: is a regulation of receptor-mediated endocytosis
Regulates: regulates clathrin-dependent endocytosis
Child terms with annotated genes: negative regulation of clathrin-dependent endocytosis (5); positive regulation of clathrin-dependent endocytosis (4)
